Gene list: carboxyl
Organism: Homo sapiens
Source: Harmonizome dataset GeneRIF Biological Term Annotations
Set type: biological term
Association: gene-biological term associations from literature-supported statements describing functions of genes
Measurement: association by literature curation

Genes (121):
- ADAMTS13 (ADAM metallopeptidase with thrombospondin type 1 motif 13)
- RAC1 (Rac family small GTPase 1)
- MMP24 (matrix metallopeptidase 24)
- AGTR1 (angiotensin II receptor type 1)
- CXCR3 (C-X-C motif chemokine receptor 3)
- PTEN (phosphatase and tensin homolog)
- PKD2 (polycystin 2, transient receptor potential cation channel)
- GRIP1 (glutamate receptor interacting protein 1)
- CYP2J2 (cytochrome P450 family 2 subfamily J member 2)
- APBB1 (amyloid beta precursor protein binding family B member 1)
- ESR1 (estrogen receptor 1)
- PNLIPRP2 (pancreatic lipase related protein 2 (gene/pseudogene))
- P2RY1 (purinergic receptor P2Y1)
- LMTK2 (lemur tail kinase 2)
- TCERG1 (transcription elongation regulator 1)
- FGF2 (fibroblast growth factor 2)
- BRAF (B-Raf proto-oncogene, serine/threonine kinase)
- DRD1 (dopamine receptor D1)
- HMGCL (3-hydroxy-3-methylglutaryl-CoA lyase)
- IL6R (interleukin 6 receptor)
- FGF23 (fibroblast growth factor 23)
- TNNI3 (troponin I3, cardiac type)
- ASIC2 (acid sensing ion channel subunit 2)
- KRAS (KRas proto-oncogene, GTPase)
- GJA5 (gap junction protein alpha 5)
- ALB (albumin)
- STUB1 (STIP1 homology and U-box containing protein 1)
- NHLRC1 (NHL repeat containing E3 ubiquitin protein ligase 1)
- GRK6 (G protein-coupled receptor kinase 6)
- UBE3D (ubiquitin protein ligase E3D)
- NPHS2 (NPHS2 stomatin family member, podocin)
- APBA3 (amyloid beta precursor protein binding family A member 3)
- PRX (periaxin)
- VIPR1 (vasoactive intestinal peptide receptor 1)
- AQP1 (aquaporin 1 (Colton blood group))
- AURKB (aurora kinase B)
- RHOA (ras homolog family member A)
- KCNQ1 (potassium voltage-gated channel subfamily Q member 1)
- OBSCN (obscurin, cytoskeletal calmodulin and titin-interacting RhoGEF)
- ARRB2 (arrestin beta 2)
- FGA (fibrinogen alpha chain)
- PRKCZ (protein kinase C zeta)
- CXCR1 (C-X-C motif chemokine receptor 1)
- SLC5A1 (solute carrier family 5 member 1)
- KITLG (KIT ligand)
- RAB5A (RAB5A, member RAS oncogene family)
- GJC1 (gap junction protein gamma 1)
- STING1 (stimulator of interferon response cGAMP interactor 1)
- COL1A1 (collagen type I alpha 1 chain)
- CAPN2 (calpain 2)
- GRK3 (G protein-coupled receptor kinase 3)
- BAG2 (BAG cochaperone 2)
- NR3C1 (nuclear receptor subfamily 3 group C member 1)
- SLC31A1 (solute carrier family 31 member 1)
- ACAN (aggrecan)
- HSPBP1 (HSPA (Hsp70) binding protein 1)
- CEL (carboxyl ester lipase)
- HOXA9 (homeobox A9)
- LCMT1 (leucine carboxyl methyltransferase 1)
- PKP1 (plakophilin 1)
- TACR1 (tachykinin receptor 1)
- PTK2B (protein tyrosine kinase 2 beta)
- H2AX (H2A.X variant histone)
- SLC4A1 (solute carrier family 4 member 1 (Diego blood group))
- CRHR1 (corticotropin releasing hormone receptor 1)
- PPP1CB (protein phosphatase 1 catalytic subunit beta)
- COL1A2 (collagen type I alpha 2 chain)
- UNG (uracil DNA glycosylase)
- RHOV (ras homolog family member V)
- PTGS2 (prostaglandin-endoperoxide synthase 2)
- MAP1LC3B (microtubule associated protein 1 light chain 3 beta)
- RAG2 (recombination activating 2)
- KCNE2 (potassium voltage-gated channel subfamily E regulatory subunit 2)
- VWF (von Willebrand factor)
- KHSRP (KH-type splicing regulatory protein)
- CXXC1 (CXXC finger protein 1)
- KDR (kinase insert domain receptor)
- GJA1 (gap junction protein alpha 1)
- LIPC (lipase C, hepatic type)
- AURKC (aurora kinase C)
- ALOX5 (arachidonate 5-lipoxygenase)
- ADORA1 (adenosine A1 receptor)
- ARRB1 (arrestin beta 1)
- NR5A2 (nuclear receptor subfamily 5 group A member 2)
- PCMT1 (protein-L-isoaspartate (D-aspartate) O-methyltransferase)
- TJP1 (tight junction protein 1)
- CDC34 (cell division cycle 34, ubiquitin conjugating enzyme)
- CLCN1 (chloride voltage-gated channel 1)
- LHB (luteinizing hormone subunit beta)
- IFT80 (intraflagellar transport 80)
- TTN (titin)
- CACNA1A (calcium voltage-gated channel subunit alpha1 A)
- VCAM1 (vascular cell adhesion molecule 1)
- SLC13A1 (solute carrier family 13 member 1)
- ERBB2 (erb-b2 receptor tyrosine kinase 2)
- MCM7 (minichromosome maintenance complex component 7)
- ADRA1D (adrenoceptor alpha 1D)
- KCNN4 (potassium calcium-activated channel subfamily N member 4)
- ICMT (isoprenylcysteine carboxyl methyltransferase)
- KCNE3 (potassium voltage-gated channel subfamily E regulatory subunit 3)
- GJA8 (gap junction protein alpha 8)
- CXCL11 (C-X-C motif chemokine ligand 11)
- G6PD (glucose-6-phosphate dehydrogenase)
- CDKN1B (cyclin dependent kinase inhibitor 1B)
- MUC3A (mucin 3A, cell surface associated)
- ABCG2 (ATP binding cassette subfamily G member 2 (JR blood group))
- MUC3B (mucin 3B, cell surface associated)
- VCAN (versican)
- P2RX7 (purinergic receptor P2X 7)
- ERBB3 (erb-b2 receptor tyrosine kinase 3)
- ERBIN (erbb2 interacting protein)
- BAX (BCL2 associated X, apoptosis regulator)
- RPS27A (ribosomal protein S27a)
- PTPN6 (protein tyrosine phosphatase non-receptor type 6)
- HBB (hemoglobin subunit beta)
- CXCR2 (C-X-C motif chemokine receptor 2)
- CORO1C (coronin 1C)
- RUFY3 (RUN and FYVE domain containing 3)
- FGFR2 (fibroblast growth factor receptor 2)
- ERAP1 (endoplasmic reticulum aminopeptidase 1)
- SNCA (synuclein alpha)
